Organism: Homo sapiens
Source: ChEA3 tissue library, ovary
Content: genes co-expressed with the factor in samples of this tissue

Co-expressed genes (300):
OR10T1P, MAP6, RP11-123M21.2, LIMK2, HNRNPA1P66, RP11-341D18.5, HINT2P1, SUPT3H, EFCAB10, KB-1572G7.4, RP5-837I24.1, MTATP8P2, CTD-2049O17.1, TMC7, RBM25, RP11-12A20.4, RP11-244K5.6, PDE8A, HMGB3P14, RP11-386I23.1, SLC38A11, RPS7P9, SLAMF7, HDAC1P2, PTGES3P1,
MTIF2, RP11-175P19.2, VPS26AP1, TRAV4, CHRNA5, RP11-119H12.1, ZBED10P, PTGES3P3, RP11-126F18.2, BX842568.2, ANTXRLP1, RP11-491H9.3, RP11-21I4.2, AC078899.3, RP11-1223D19.2, AC000078.5, STOX2, RP11-131J4.12, CTC-232H10.1, NCAPH, VENTXP4, MTND6P19, RP11-338N12.1, RP11-123C21.3, RP5-1025A1.2,
RFTN1P1, RP11-378I6.2, YAP1P1, ALMS1P1, RP1-276J11.3, NCAPGP2, OR5AC4P, OR4Q1P, TAAR4P, LETM1P2, OR2H5P, RP11-885B4.2, IGHV3-57, PTP4A1P6, AC092570.1, AC012493.1, RP1-290I10.2, EZHIP, FBXO36P1, GABRA3, RPS4XP19, OSBPL9P2, RP11-359H3.1, SUCLA2P3, MANSC4,
UGT1A13P, RP11-255B23.1, RP4-792G4.3, RP11-428P16.3, ELOCP2, AC009474.1, RP11-745I13.1, AC096664.2, RHOQP2, RP11-395G17.1, IGHV3OR16-6, PTGIR, LRP2BP, RP11-728C8.1, AC103563.7, WDR45, RPL21P5, AC025263.3, OR52L1, RP11-548K23.11, OR13Z1P, SSX4, SSX4B, RP11-305B6.1, KIF2B,
HSPA8P7, KICS2, DDX23, RP11-616K22.1, GDF6, YPEL2, ST13P10, RPL6P27, KCNJ3, RPL5P20, BP-21201H5.1, KB-1396H2.2, MECOM, TLR8, RP11-392E22.9, HCG4P3, RP11-445O16.2, RALGPS2, PXT1, RP11-123N4.4, MTND1P35, GS1-165B14.2, OR4A1P, SNX19P2, STAG3L5P,
IGKV1-13, AC115617.2, FAR2P3, RP11-181C21.4, RP11-44D5.1, UBE2V2P3, RBMXP4, AC026271.5, ARHGAP25, TEX35, ACTG1P9, AC018865.5, INO80C, PAN2, MCHR2, RP11-813P10.2, NPM1P33, AC007325.1, MAP1A, OR10G7, KRT18P8, RP11-549B18.3, KCNMB3, HNRNPA3P10, ADAM20,
GOLGA6L10, TJAP1, RP11-10G12.2, OR8K4P, AC007064.22, MRPL45P1, PDCL3P5, GLIPR1L2, RP5-1059H15.1, RGS13, RP11-43P8.2, ADAM24P, Z95114.7, ARHGAP42P2, HSPE1P27, SDHCP4, HNRNPA1P21, RP11-158D2.1, ZNF239, PA2G4P2, AC098824.6, HMGB3P2, ZNF582, SUPT20HL2, RP11-179A10.2,
RP11-203L2.3, SPATA17, VDAC2P1, AC098817.5, CTD-2207L17.1, ARSF, UGT1A2P, CHCHD3, PABPC1L2A, RP11-290O12.1, RP11-646E18.3, FAM43B, SLC19A4P, FDPSP4, CTA-326K9.1, RP11-30L15.4, MBTD1, RP11-339A11.1, RP11-75A9.3, RP11-252I14.1, EBAG9P1, CICP2, RPS7P12, MLLT3, LCTL,
CDK2AP2P2, RP11-340I6.5, MADD, GPATCH3, TAF9BP2, RP11-609L23.2, RPL29P12, SFR1P1, OR4A11P, UCN2, AC108059.4, AC017035.2, RP11-274B18.3, UBE2L4, RPLP2P1, RP5-849H19.2, FLI1, SETP7, CD1A, RP11-679I18.4, AC005086.2, RP11-262M14.2, HEPACAM, RP11-336N8.2, SBK1,
RP11-516A11.1, FBXO24, RP1-308E4.1, AC002075.4, RPL23AP80, MIX23P5, AC002519.6, RPS27P29, RP11-419M24.1, CATSPER3, AC002310.10, RPL12P21, RP11-417N10.5, RPL7AP56, CDCA4P1, VN2R3P, AZGP1P2, JRKL, RP11-540B6.3, RPSAP48, LGALS9DP, CTD-2528L19.4, RP11-159D12.5, KNTC1, CCNG1P1,
CBX5P1, TOMM20P2, LRRC49, RAD1P1, AP000350.6, ZCCHC4, GUCY2GP, DNAJC19P8, TADA2A, HNRNPA3P1, MGAT4EP, TMEM117, LCA5L, OR7E41P, SMAD6, RP11-472F14.4, PELI3, GSG1L, AL135787.1, RP11-667M19.9, FBXW11P1, KY, DCDC2C, TBX5, KSR2,
CTD-2651B20.4, RP11-397J20.1, SLC25A41, GABRA6, UNC93B6, GRAMD4P3, LILRB2, SAP18P2, RP11-308D16.2, RP11-1267H10.2, RP4-756H11.5, RP11-1217F2.21, DENND2B, OR5P4P, RP11-393I2.2, RP11-87O11.1, PRELID1P4, PTMAP5, ZNF540, GSTT4, RBM41, GBP1P1, AC093106.6, MTCO3P40, TTC36

Transcription factor: ZSCAN29 (zinc finger and SCAN domain containing 29)
